# TG(20:2n6/24:1(15Z)/20:4(8Z,11Z,14Z,17Z))

Organism: Homo sapiens
Source: Harmonizome dataset HMDB Metabolites of Enzymes
Set type: metabolite
Association: protein-metabolite associations by manual literature curation
Measurement: association by literature curation

Genes (34):
APOA1, APOA4, APOA5, APOB, APOC3, APOE, CD36, CEL, CES1, CETP, CPT1A, CPT1B, CPT2, DGAT1, DGAT2, LIPA, LIPC, LIPE, LIPF, LIPG, LPL, MGLL, MOGAT1, MOGAT2, MOGAT3,
MTTP, P4HB, PLB1, PNLIP, PNLIPRP1, PNLIPRP2, PNPLA3, PNPLA4, SLC27A1

Link: http://www.hmdb.ca/metabolites/HMDB53454
